# IFNA1

Organism: Homo sapiens
Source: Harmonizome dataset Pathway Commons Protein-Protein Interactions
Set type: interacting protein
Association: protein-protein associations from low-throughput or high-throughput protein-protein interaction data
Measurement: association by data aggregation

interferon, alpha 1. The protein encoded by this gene is produced by macrophages and has antiviral activity. This gene is intronless and the encoded protein is secreted. [provided by RefSeq, Sep 2011] (NCBI Entrez Gene Database, 3439)

Genes (13):
- CR2 (complement C3d receptor 2)
- IFNAR1 (interferon alpha and beta receptor subunit 1)
- IFNAR2 (interferon alpha and beta receptor subunit 2)
- IL2 (interleukin 2)
- IRF9 (interferon regulatory factor 9)
- JAK1 (Janus kinase 1)
- PTPN1 (protein tyrosine phosphatase non-receptor type 1)
- PTPN11 (protein tyrosine phosphatase non-receptor type 11)
- PTPN6 (protein tyrosine phosphatase non-receptor type 6)
- SOCS1 (suppressor of cytokine signaling 1)
- SOCS3 (suppressor of cytokine signaling 3)
- STAT1 (signal transducer and activator of transcription 1)
- TYK2 (tyrosine kinase 2)

Link: http://www.ncbi.nlm.nih.gov/gene/3439
